microRNA set: Chromosome 17
Species: Sus scrofa
Database: miEAA, miRBase Chromosomes precursor

microRNAs (16):
ssc-mir-1, ssc-mir-103-2, ssc-mir-133a-1, ssc-mir-296, ssc-mir-383, ssc-mir-486-1, ssc-mir-499, ssc-mir-7140, ssc-mir-9798, ssc-mir-9845-1, ssc-mir-9845-2, ssc-mir-9845-3, ssc-mir-9845-4, ssc-mir-9845-5, ssc-mir-9845-6, ssc-mir-9856
